# Rhinovirus A81 1D

Organism: Homo sapiens
Source: Enrichr library Virus-Host PPI P-HIPSTer 2020
Set type: human proteins that interact, or are predicted to interact, with a virus or viral protein
Resource: http://phipster.org/

Genes (19):
ATM BAG3 BRCA1 CD55 CDK2 CSNK2A1 EP300 FN1 GRB2 ICAM1 NPM1 PFAS SRC SRPK2 STAT1 STAT3 TRIB3 VARS1 VCAM1
